Organism: Homo sapiens
Source: miEAA, NPInter mature

microRNAs (3):
hsa-miR-543, hsa-miR-494-3p, hsa-miR-19b-1-5p

microRNA set: HAUS6P1
